# sarcoplasmic reticulum lumen

Organism: Caenorhabditis elegans
Source: Gene Ontology annotations
Aspect: cellular component
Evidence codes: IEA electronic annotation

The volume enclosed by the membranes of the sarcoplasmic reticulum.

Genes annotated directly (1):
- csq-1 (Calsequestrin): located in, IEA

Identifier: GO:0033018
Parent terms: is a endoplasmic reticulum lumen; part of sarcoplasmic reticulum
